Organism: Homo sapiens
Source: miEAA, miRTarBase mature

microRNAs (6):
hsa-miR-24-3p hsa-miR-183-5p hsa-miR-877-3p hsa-miR-193b-3p hsa-miR-130b-5p hsa-miR-1226-3p

microRNA set: AAMP
